Organism: Homo sapiens
Source: miEAA, miRTarBase mature

microRNAs (15):
hsa-miR-100-5p hsa-miR-101-3p hsa-miR-10a-5p hsa-miR-1226-3p hsa-miR-128-3p hsa-miR-1301-3p hsa-miR-15a-5p hsa-miR-26b-5p hsa-miR-296-3p hsa-miR-331-3p hsa-miR-342-3p hsa-miR-361-5p hsa-miR-615-3p hsa-miR-744-5p hsa-miR-935

microRNA set: NOP2
